Phenotype: thrombocytopenia
Species: Mus musculus
Database: Mouse Genome Informatics, Mammalian Phenotype annotations of single-gene genotypes
Description: fewer than the normal numbers of the non-nucleated cells found in the blood and involved in blood coagulation
Identifier: MP:0003179
Synonyms: decreased platelet cell number; decreased thrombocyte number; reduced platelet count; thrombopenia
Parent terms: is a abnormal platelet cell number; is a decreased myeloid cell number
Child terms with annotated genes: absent platelets (2)

Genes whose perturbation gives this phenotype (267):
- Abca1: Abca1<tm1Jdm>/Abca1<tm1Jdm> PMID:10655069
- Abcg5: Abcg5<trac>/Abcg5<trac> PMID:19846887
- Acbd5: Acbd5<tm1b(EUCOMM)Wtsi>/Acbd5<tm1b(EUCOMM)Wtsi>
- Acsl4: Acsl4<tm1a(EUCOMM)Wtsi>/Y; Acsl4<tm1a(EUCOMM)Wtsi>/Acsl4<+>
- Acsl5 (acyl-CoA synthetase long-chain family member 5): Acsl5<tm1Lex>/Acsl5<tm1Lex>
- Adamts13: Adamts13<tm1Dgi>/Adamts13<tm1Dgi> PMID:16200209
- Aif1: Aif1<tm1Nsib>/Aif1<tm1Nsib> PMID:23929822
- Akap8l: Akap8l<em1(IMPC)J>/Akap8l<em1(IMPC)J>
- Ankrd28: Ankrd28<em1(IMPC)J>/Ankrd28<em1(IMPC)J>
- Ankrd44: Ankrd44<em1(IMPC)J>/Ankrd44<em1(IMPC)J>
- Aqp12: Aqp12<tm1.1(KOMP)Vlcg>/Aqp12<tm1.1(KOMP)Vlcg>
- Arhgap21: Arhgap21<Gt(RRR629)Byg>/Arhgap21<+> PMID:29212046
- Arhgef2: Arhgef2<em1(IMPC)Mbp>/Arhgef2<em1(IMPC)Mbp>
- Arid4a: Arid4a<tm1Alb>/Arid4a<tm1Alb> PMID:18728284
- Arrb1: Arrb1<tm1b(KOMP)Wtsi>/Arrb1<tm1b(KOMP)Wtsi>
- Aspm: Aspm<tm1a(KOMP)Wtsi>/Aspm<tm1a(KOMP)Wtsi>
- Asxl1: Asxl1<tm1.1Mjxu>/Asxl1<tm1.1Mjxu> PMID:24255920; Asxl1<tm1.1Mjxu>/Asxl1<+> PMID:24255920
- Atg4b: Atg4b<tm1b(EUCOMM)Hmgu>/Atg4b<tm1b(EUCOMM)Hmgu>
- Atp13a3: Atp13a3<em1(IMPC)J>/Atp13a3<em1(IMPC)J>
- Baiap2: Baiap2<tm1b(KOMP)Wtsi>/Baiap2<+>
- Bbs5: Bbs5<tm1b(EUCOMM)Wtsi>/Bbs5<tm1b(EUCOMM)Wtsi>
- Bcl2l1: Bcl2l1<Plt16>/Bcl2l1<+> PMID:17382885; Bcl2l1<Plt20>/Bcl2l1<Plt20> PMID:17382885; Bcl2l1<Plt20>/Bcl2l1<Plt16> PMID:17382885; 3 more
- Bcl2l11: Bcl2l11<tm1.1Ast>/Bcl2l11<tm1.1Ast> PMID:10576740
- Bcl3: Bcl3<tm1b(EUCOMM)Wtsi>/Bcl3<tm1b(EUCOMM)Wtsi>
- Bin2: Bin2<em1(IMPC)Wtsi>/Bin2<em1(IMPC)Wtsi>
- Bloc1s2: Bloc1s2<tm1.1(KOMP)Mbp>/Bloc1s2<+>
- Brip1: Brip1<em1(IMPC)J>/Brip1<em1(IMPC)J>
- C1galt1: C1galt1<ptl1>/C1galt1<ptl1> PMID:17062753
- C9orf72: C9orf72<tm1Eggn>/C9orf72<tm1Eggn> PMID:27412785; C9orf72<tm1.1Eggn>/C9orf72<tm1.1Eggn> PMID:27412785
- Capza1 (capping actin protein of muscle Z-line subunit alpha 1): Capza1<em1(IMPC)Tcp>/Capza1<em1(IMPC)Tcp>
- Cbfb: Cbfb<tm1Spe>/Cbfb<tm2.1Spe> PMID:16940420
- Ccdc198: Ccdc198<em1Iad>/Ccdc198<em1Iad> PMID:37248239
- Cd47: Cd47<tm1Fpl>/Cd47<tm1Fpl> PMID:15665111
- Cdan1: Cdan1<tm1b(KOMP)Wtsi>/Cdan1<+>
- Cdkn1c: Cdkn1c<tm1Kat>/Cdkn1c<+> PMID:12468647; Cdkn1c<tm1Kat>/Cdkn1c<tm1Kat> PMID:12468647
- Cfh: Cfh<tm1.1Song>/Cfh<tm1.1Song> PMID:28057640
- Cfi: Cfi<tm1b(EUCOMM)Hmgu>/Cfi<tm1b(EUCOMM)Hmgu>
- Chrac1: Chrac1<tm1.1(KOMP)Vlcg>/Chrac1<tm1.1(KOMP)Vlcg>
- Clec1b: Clec1b<tm1Lex>/Clec1b<tm1Lex> PMID:20562862
- Clec4g: Clec4g<tm1.1Cfg>/Clec4g<tm1.1Cfg> PMID:23118208
- Clpp: Clpp<tm1a(EUCOMM)Wtsi>/Clpp<tm1a(EUCOMM)Wtsi>
- Crbn: Crbn<tm1.1Ble>/Crbn<tm1.1Ble> PMID:30064974
- Crlf3: Crlf3<tm1b(KOMP)Wtsi>/Crlf3<tm1b(KOMP)Wtsi>; Crlf3<tm1a(KOMP)Wtsi>/Crlf3<tm1a(KOMP)Wtsi>; Crlf3<em1(IMPC)Wtsi>/Crlf3<em1(IMPC)Wtsi>
- Ctsa: Ctsa<tm2b(EUCOMM)Hmgu>/Ctsa<tm2b(EUCOMM)Hmgu>
- Ctsg: Ctsg<tm2.1(PML/RARA)Ley>/Ctsg<+> PMID:12750176
- Cxcl12 (C-X-C motif chemokine ligand 12): Cxcl12<tm1.1(KOMP)Vlcg>/Cxcl12<+>
- Cxcr1: Cxcr1<tm1a(EUCOMM)Wtsi>/Cxcr1<tm1a(EUCOMM)Wtsi>
- D5Ertd579e: D5Ertd579e<em1(IMPC)J>/D5Ertd579e<em1(IMPC)J>
- Dcun1d3: Dcun1d3<em1(IMPC)Wtsi>/Dcun1d3<em1(IMPC)Wtsi>
- Dkc1: Dkc1<tm1Ppp>/Y PMID:12522253
- Dsg1b: Dsg1b<tm1a(KOMP)Wtsi>/Dsg1b<tm1a(KOMP)Wtsi>
- Dtnbp1: Dtnbp1<sdy>/Dtnbp1<sdy> PMID:1936982
- Egr1: Egr1<tm1Jmi>/Egr1<tm1Jmi> PMID:17420284
- Elmod1: Elmod1<tm1a(EUCOMM)Hmgu>/Elmod1<tm1a(EUCOMM)Hmgu>
- Entpd1: Entpd1<tm1Rdr>/Entpd1<tm1Rdr> PMID:10470077
- Entr1: Entr1<em1(IMPC)Mbp>/Entr1<em1(IMPC)Mbp>
- Erg: Erg<mld2>/Erg<+> PMID:18500345
- Etv6: Etv6<em1(IMPC)Rbrc>/Etv6<+>
- Fanca: Fanca<tm1Faw>/Fanca<tm1Faw> PMID:10915769
- Fancc: Fancc<tm1Mab>/Fancc<tm1Mab> PMID:11493445
- Fancd2: Fancd2<Gt(OST57859)Lex>/Fancd2<Gt(OST57859)Lex> PMID:31219578
- Fanci: Fanci<tm1.1Itl>/Fanci<tm1.1Itl> PMID:31219578
- Fbn2 (fibrillin 2): Fbn2<em1(IMPC)Rbrc>/Fbn2<em1(IMPC)Rbrc>
- Fbxo36: Fbxo36<tm1b(KOMP)Wtsi>/Fbxo36<tm1b(KOMP)Wtsi>
- Ferry3: D6Wsu163e<tm1b(EUCOMM)Wtsi>/D6Wsu163e<tm1b(EUCOMM)Wtsi>
- Fntb: Fntb<tm1b(EUCOMM)Hmgu>/Fntb<+>
- Foxo3: Foxo3<tm1.1(KOMP)Vlcg>/Foxo3<tm1.1(KOMP)Vlcg>
- Foxp3: Foxp3<sf>/Y PMID:2320565; Foxp3<tm1Tch>/Y PMID:16275384; Foxp3<sf>/Y PMID:19661482
- Fsbp: Fsbp<em1(IMPC)J>/Fsbp<em1(IMPC)J>
- Fundc2: Fundc2<tm1Qim>/Fundc2<tm1Qim> PMID:29786068
- Fyb1: Fyb1<tm1Gak>/Fyb1<tm1Gak> PMID:11567141; Fyb1<tm1b(EUCOMM)Hmgu>/Fyb1<tm1b(EUCOMM)Hmgu>
- Galnt3: Galnt3<tm1.1Cfg>/Galnt3<tm1.1Cfg> PMID:23118208
- Gata1: Gata1<tm2Sho>/Gata1<tm2Sho> PMID:11342429; Gata1<tm1Mym>/Gata1<+> PMID:9657742; Gata1<Plt13>/Gata1<+> PMID:16966598; 3 more
- Gatm: Gatm<tm1b(KOMP)Wtsi>/Gatm<tm1b(KOMP)Wtsi>
- Gh: Gh<tm1.1(KOMP)Vlcg>/Gh<tm1.1(KOMP)Vlcg>
- Ghrhr: Ghrhr<tm1.1(KOMP)Vlcg>/Ghrhr<tm1.1(KOMP)Vlcg>
- Gimap5: Gimap5<tm1Wlr>/Gimap5<tm1Wlr> PMID:18796632; Gimap5<m1Btlr>/Gimap5<m1Btlr> PMID:20190135
- Gipc3: Gipc3<tm1b(KOMP)Wtsi>/Gipc3<tm1b(KOMP)Wtsi>
- Gna11: Gna11<tm1b(EUCOMM)Wtsi>/Gna11<tm1b(EUCOMM)Wtsi>
- Gnl1: Gnl1<em1(IMPC)Tcp>/Gnl1<em1(IMPC)Tcp>
- Golt1a: Golt1a<tm1b(KOMP)Wtsi>/Golt1a<tm1b(KOMP)Wtsi>
- Gp1ba: Gp1ba<tm1Ware>/Gp1ba<tm1Ware> PMID:10706630; Gp1ba<Plt17>/Gp1ba<+> PMID:17382885
- Gp1bb: Gp1bb<tm1Ware>/Gp1bb<tm1Ware> PMID:15213102; Gp1bb<tm1Ware>/Gp1bb<+> PMID:15213102; Gp1bb<tm1Frla>/Gp1bb<tm1Frla> PMID:17095718; 2 more
- Gp2: Gp2<em1(IMPC)Mbp>/Gp2<em1(IMPC)Mbp>
- Grin1: Grin1<tm1a(EUCOMM)Wtsi>/Grin1<+>
- Herc6: Herc6<tm1b(EUCOMM)Hmgu>/Herc6<tm1b(EUCOMM)Hmgu>
- Hs3st3a1: Hs3st3a1<tm1(KOMP)Vlcg>/Hs3st3a1<tm1(KOMP)Vlcg>
- Hsf2bp (heat shock transcription factor 2 binding protein): Hsf2bp<tm1a(EUCOMM)Hmgu>/Hsf2bp<+>
- Hyal2: Hyal2<tm1.1Bfla>/Hyal2<tm1.1Bfla> PMID:18772348
- Id1: Id1<tm1Zhu>/Id1<tm1Zhu> PMID:19956687
- Ifi205: Ifi205<em1(IMPC)Tcp>/Ifi205<em1(IMPC)Tcp>
- Ifng: Ifng<tm1.1Hayg>/Ifng<tm1.1Hayg> PMID:25342713
- Ikzf3: Ikzf3<tm1(KOMP)Vlcg>/Ikzf3<tm1(KOMP)Vlcg>
- Il6st: Il6st<tm1Ard>/Il6st<tm1Ard> PMID:12423677
- Inpp5d: Inpp5d<tm1Dmt>/Inpp5d<tm1Dmt> PMID:21421839; Inpp5d<el20>/Inpp5d<el20> PMID:21421839
- Ireb2: Ireb2<tm1.1Eal>/Ireb2<tm1.1Eal> PMID:24896637
- Irf8: Irf8<tm1b(KOMP)Wtsi>/Irf8<tm1b(KOMP)Wtsi>
- Irgm1: Irgm1<em1(IMPC)Wtsi>/Irgm1<em1(IMPC)Wtsi>
- Itga2b: Itga2b<tm1(GFP/cre)Emam>/Itga2b<tm1(GFP/cre)Emam> PMID:12871637; Itga2b<tm1Graf>/Itga2b<+> PMID:17309829
- Itgal: Itgal<tm1Mak>/Itgal<tm1Mak> PMID:12847222
- Jak1: Jak1<M1Mhda>/Jak1<+> PMID:23791841
- Kcnip4: Kcnip4<tm1a(KOMP)Wtsi>/Kcnip4<tm1a(KOMP)Wtsi>
- Kctd1: Kctd1<em1(IMPC)J>/Kctd1<em1(IMPC)J>
- Kctd2: Kctd2<em1(IMPC)Hmgu>/Kctd2<em1(IMPC)Hmgu>
- Kiss1r: Kiss1r<tm1.1Lex>/Kiss1r<tm1.1Lex> PMID:22067321
- Kmt2a: Kmt2a<tm1Sjk>/Kmt2a<+> PMID:7477409
- Kmt2e (lysine (K)-specific methyltransferase 2E): Kmt2e<tm1.1Hjf>/Kmt2e<tm1.1Hjf> PMID:18952892
- Knstrn: Knstrn<tm1b(KOMP)Wtsi>/Knstrn<tm1b(KOMP)Wtsi>
- Kpna1: Kpna1<tm1.2Yyo>/Kpna1<tm1.2Yyo> PMID:21371262
- Kras: Kras<tm4.1Bbd>/Kras<tm4.1Bbd> PMID:25359213
- Lamc3: Lamc3<tm1a(KOMP)Wtsi>/Lamc3<tm1a(KOMP)Wtsi>
- Lca5l: Lca5l<em1(IMPC)Ics>/Lca5l<em1(IMPC)Ics>
- Lcn2: Lcn2<tm1Mrgr>/Lcn2<tm1Mrgr> PMID:21507940
- Lcp1: Lcp1<tm1e.1(KOMP)Wtsi>/Lcp1<+>
- Lepr: Lepr<tm1b(EUCOMM)Wtsi>/Lepr<tm1b(EUCOMM)Wtsi>
- Lhcgr: Lhcgr<tm1(KOMP)Vlcg>/Lhcgr<tm1(KOMP)Vlcg>
- Lif: Lif<tm1Stw>/Lif<tm1Stw> PMID:15702085
- Lmo2: Lmo2<tm2(cre)Thr>/Lmo2<+> PMID:19966810
- Lrrk1: Lrrk1<tm1b(KOMP)Wtsi>/Lrrk1<tm1b(KOMP)Wtsi>
- Ltn1: Ltn1<tm1b(EUCOMM)Hmgu>/Ltn1<tm1b(EUCOMM)Hmgu>
- Ly6a: Ly6a<tm1Pmf>/Ly6a<tm1Pmf> PMID:12393491
- Ly6g6d: Ly6g6d<tm1b(EUCOMM)Hmgu>/Ly6g6d<tm1b(EUCOMM)Hmgu>
- Lyl1: Lyl1<tm1Fsky>/Lyl1<tm1Fsky> PMID:21387538; Lyl1<tm1Mago>/Lyl1<tm1Mago> PMID:21387538
- Lyn: Lyn<tm1Ard>/Lyn<tm1Ard> PMID:11672542; Lyn<tm1b(EUCOMM)Hmgu>/Lyn<tm1b(EUCOMM)Hmgu>
- M7324Wlst: M7324Wlst/M7324Wlst<+> PMID:21924221
- Mafg: Mafg<tm1Jeng>/Mafg<tm1Jeng> PMID:9679061
- Man2a1: Man2a1<em1(IMPC)Hmgu>/Man2a1<em1(IMPC)Hmgu>
- Mapda: Adal<tm1a(EUCOMM)Wtsi>/Adal<tm1a(EUCOMM)Wtsi>
- Marchf6: Marchf6<tm1b(EUCOMM)Hmgu>/Marchf6<tm1b(EUCOMM)Hmgu>
- Mecom: Mecom<tm1Aspe>/Mecom<tm1Aspe> PMID:21666053; Mecom<tm2.2Aspe>/Mecom<tm2.2Aspe> PMID:24586749; Mecom<em1(IMPC)J>/Mecom<+>
- Mfap2: Mfap2<tm1Mech>/Mfap2<tm1Mech> PMID:18281502
- Mfsd1: Mfsd1<em1(IMPC)Tcp>/Mfsd1<em1(IMPC)Tcp>
- Mir142: Mir142<tm1.1Sbel>/Mir142<tm1.1Sbel> PMID:26327117
- Mir146: Mir146<tm1.1Bal>/Mir146<tm1.1Bal> PMID:21576471; Mir146<tm2.1Bal>/Mir146<tm2.1Bal> PMID:21555486
- Mllt3: Mllt3<tm1b(EUCOMM)Hmgu>/Mllt3<+>
- Mmaa (methylmalonic aciduria (cobalamin deficiency) type A): Mmaa<em1(IMPC)J>/Mmaa<em1(IMPC)J>
- Mpig6b: Mpig6b<tm1.1Arte>/Mpig6b<tm1.1Arte> PMID:23112346; Mpig6b<tm1.1(KOMP)Vlcg>/Mpig6b<tm1.1(KOMP)Vlcg>
- Mpl: Mpl<tm1Mwm>/Mpl<tm1Mwm> PMID:8073287; Mpl<tm1Wsa>/Mpl<tm1Wsa> PMID:8630375; Mpl<hlb219>/Mpl<hlb219> PMID:19059699; 2 more
- Mpv17 (MpV17 mitochondrial inner membrane protein): Mpv17<em1(IMPC)J>/Mpv17<em1(IMPC)J>
- Msn: Msn<tm1b(EUCOMM)Hmgu>/Msn<tm1b(EUCOMM)Hmgu>
- Mta1: Mta1<tm1a(EUCOMM)Wtsi>/Mta1<tm1a(EUCOMM)Wtsi>
- Mtus1: Mtus1<Gt(RRA048)Byg>/Mtus1<Gt(RRA048)Byg> PMID:22200760
- Myh9: Myh9<tm1.1Mjk>/Myh9<+> PMID:21908426; Myh9<tm1.1Mjk>/Myh9<tm1.1Mjk> PMID:21908426; Myh9<tm7.1Rsad>/Myh9<+> PMID:21908426; 3 more
- Nbeal2: Nbeal2<tm1Lex>/Nbeal2<tm1Lex> PMID:23863626; Nbeal2<tm1a(EUCOMM)Wtsi>/Nbeal2<tm1a(EUCOMM)Wtsi> PMID:25258341; Nbeal2<gps>/Nbeal2<gps> PMID:26950939
- Ncoa3: Ncoa3<tm1Jxu>/Ncoa3<tm1Jxu> PMID:16675958; Ncoa3<tm1b(EUCOMM)Wtsi>/Ncoa3<+>
- Nfe2: Nfe2<tm1Sho>/Nfe2<tm1Sho> PMID:9716588
- Nfe2l2: Nfe2l2<tm1Ywk>/Nfe2l2<tm1Ywk> PMID:15210949
- Npepps: Npepps<em1(IMPC)Hmgu>/Npepps<em1(IMPC)Hmgu>
- Nsun5: Nsun5<tm2b(EUCOMM)Wtsi>/Nsun5<tm2b(EUCOMM)Wtsi>
- Ntn4: Ntn4<tm1b(KOMP)Wtsi>/Ntn4<tm1b(KOMP)Wtsi>
- Nucb1: Nucb1<em1(IMPC)Mbp>/Nucb1<em1(IMPC)Mbp>
- Ofcc1: Ofcc1<em1(IMPC)J>/Ofcc1<em1(IMPC)J>
- Osm: Osm<tm1b(KOMP)Wtsi>/Osm<tm1b(KOMP)Wtsi>
- Osmr: Osmr<tm1Mtan>/Osmr<tm1Mtan> PMID:12855584
- Ovol1: Ovol1<tm1b(KOMP)Wtsi>/Ovol1<+>
- Oxr1: Oxr1<tm1a(EUCOMM)Wtsi>/Oxr1<+>
- Paox: Paox<tm1.1(KOMP)Wtsi>/Paox<tm1.1(KOMP)Wtsi>
- Pdgfb (platelet derived growth factor subunit B): Pdgfb<tm1Cbet>/Pdgfb<tm1Cbet> PMID:7958863
- Pdgfrb: Pdgfrb<tm1Sor>/Pdgfrb<tm1Sor> PMID:7958864; Pdgfrb<tm2Sor>/Pdgfrb<tm2Sor> PMID:7958864
- Pdia6: Pdia6<em1Btlr>/Pdia6<m1Btlr> PMID:31985756
- Pdss2: Pdss2<tm1b(EUCOMM)Hmgu>/Pdss2<+>
- Pdyn (prodynorphin): Pdyn<em1(IMPC)Rbrc>/Pdyn<em1(IMPC)Rbrc>
- Peak1: Peak1<em1(IMPC)J>/Peak1<em1(IMPC)J>
- Pgm3: Pgm3<mld1>/Pgm3<mld1> PMID:17548465; Pgm3<Gt(W037B08)Wrst>/Pgm3<mld1> PMID:17548465
- Phldb1: Phldb1<em1(IMPC)J>/Phldb1<em1(IMPC)J>
- Pitx3: Pitx3<eyl>/Pitx3<eyl> PMID:20033184
- Pld3 (phospholipase D family member 3): Pld3<tm1e(EUCOMM)Wtsi>/Pld3<tm1e(EUCOMM)Wtsi>
- Pld4: Pld4<tm1.2Nemz>/Pld4<tm1.2Nemz> PMID:30111894
- Plek (pleckstrin): Plek<tm1Csab>/Plek<tm1Csab> PMID:19190246
- plt008: plt008/plt008 PMID:21553221
- Plt18: Plt18/Plt18<+> PMID:17382885
- Plt21: Plt21/Plt21<+> PMID:17382885
- Ppargc1a: Ppargc1a<tm1Aztc>/Ppargc1a<+>
- Ppp2r2b: Ppp2r2b<tm1a(KOMP)Wtsi>/Ppp2r2b<tm1a(KOMP)Wtsi>
- Prf1: Prf1<tm1Sdz>/Prf1<tm1Sdz> PMID:23160464
- Prkdc: Prkdc<tm1.1Bpcc>/Prkdc<tm1.1Bpcc> PMID:21482716
- Procr: Procr<tm1Cte>/Procr<+> PMID:17023579; Procr<tm1.1Pcl>/Procr<tm1.1Pcl> PMID:26045607
- Pros1 (protein S (alpha)): Pros1<tm1.1Ansc>/Pros1<tm1.1Ansc> PMID:19567881
- Psph: Psph<tm1.1(KOMP)Vlcg>/Psph<+>
- Pttg1: Pttg1<tm1Sme>/Pttg1<tm1Sme> PMID:11682618
- Rab27a: Rab27a<ash>/Rab27a<ash> PMID:23160464
- Rab3gap2: Rab3gap2<tm1b(KOMP)Wtsi>/Rab3gap2<tm1b(KOMP)Wtsi>
- Rabggta: Rabggta<gm>/Rabggta<gm> PMID:8490171
- Rad50: Rad50<tm2Jpt>/Rad50<tm2Jpt> PMID:16357220
- Ralgps1: Ralgps1<em1(IMPC)J>/Ralgps1<em1(IMPC)J>
- Rapgef4: Rapgef4<em1(IMPC)H>/Rapgef4<+>
- Rasa1: Rasa1<tm1b(EUCOMM)Hmgu>/Rasa1<+>
- Rasa3: Rasa3<hlb381>/?; Rasa3<scat>/Rasa3<scat> PMID:22773809; Rasa3<hlb381>/Rasa3<hlb381> PMID:25705885; 1 more
- Rc3h1: Rc3h1<san>/Rc3h1<san> PMID:15917799
- Rgs18: Rgs18<tm1.1Ics>/Rgs18<tm1.1Ics> PMID:25405900
- Rgsc1471: Rgsc1471/Rgsc1471<+>
- Rgsc1700: Rgsc1700/Rgsc1700<+>
- Rgsc1701: Rgsc1701/Rgsc1701<+>
- Rgsc649: Rgsc649/Rgsc649<+>
- Rhof: Rhof<tm1.2Tac>/Rhof<tm1.2Tac> PMID:23359340
- Rpl27a: Rpl27a<Sfa>/Rpl27a<+> PMID:21674502
- Rpl5: Rpl5<Skax23-Jus>/Rpl5<+> PMID:34464976
- Runx1: Runx1<tm4Spe>/Runx1<tm4Spe> PMID:17290219; Runx1<tm3Itan>/Runx1<tm3Itan> PMID:20139099
- Rwdd1: Rwdd1<tm1b(KOMP)Wtsi>/Rwdd1<tm1b(KOMP)Wtsi>
- Rxfp4: Rxfp4<tm1.1(KOMP)Vlcg>/Rxfp4<tm1.1(KOMP)Vlcg>
- Septin5: Septin5<tm1b(EUCOMM)Hmgu>/Septin5<+>
- Serpinb2: Serpinb2<tm1Dgi>/Serpinb2<tm1Dgi> PMID:9892694; Serpinb2<tm2Dgi>/Serpinb2<tm2Dgi> PMID:9892694
- Setdb2: Setdb2<tm1a(KOMP)Wtsi>/Setdb2<tm1a(KOMP)Wtsi>
- Sgms1: Sgms1<tm1a(EUCOMM)Wtsi>/Sgms1<tm1a(EUCOMM)Wtsi>
- Sik3: Sik3<tm1a(EUCOMM)Hmgu>/Sik3<tm1a(EUCOMM)Hmgu>
- Sirpa (signal-regulatory protein alpha): Sirpa<tm1Nog>/Sirpa<tm1Nog> PMID:12167615
- Ska2: Ska2<tm1b(KOMP)Wtsi>/Ska2<+>
- Slc22a7: Slc22a7<em1(IMPC)Tcp>/Slc22a7<em1(IMPC)Tcp>
- Slc29a3: Slc29a3<em1(IMPC)Wtsi>/Slc29a3<em1(IMPC)Wtsi>
- Slc38a10: Slc38a10<tm2a(EUCOMM)Wtsi>/Slc38a10<tm2a(EUCOMM)Wtsi>
- Slc4a1: Slc4a1<tm1Phsl>/Slc4a1<tm1Phsl> PMID:19567882
- Slx4: Slx4<tm1a(EUCOMM)Wtsi>/Slx4<tm1a(EUCOMM)Wtsi> PMID:21240276; Slx4<tm1a(EUCOMM)Wtsi>/Slx4<tm1a(EUCOMM)Wtsi>
- Smap1 (small ArfGAP 1): Smap1<tm1.1Sata>/Smap1<tm1.1Sata> PMID:23434593
- Smc5: Smc5<tm1b(KOMP)Wtsi>/Smc5<+>
- Snai2: Snai2<tm2Grid>/Snai2<tm2Grid> PMID:12149208
- Socs1: Socs1<tm1Wehi>/Socs1<tm1Wehi> PMID:9826711
- Son: Son<em1.1Bcgen>/Son<+> PMID:38290089
- Spsb2 (splA/ryanodine receptor domain and SOCS box containing 2): Spsb2<tm1Nch>/Spsb2<tm1Nch> PMID:15964819
- Srcap: Srcap<em1(IMPC)Wtsi>/Srcap<+>
- Srsf9: Srsf9<em1(IMPC)J>/Srsf9<+>
- St3gal4: St3gal4<tm1.1Jxm>/St3gal4<tm1.1Jxm> PMID:18488037; St3gal4<tm1.1Jxm>/St3gal4<tm1.1Jxm> PMID:22700726
- Stim1: Stim1<Sax>/Stim1<+> PMID:17965774; Stim1<tm1.1Pg>/Stim1<+> PMID:31666234; Stim1<tm3Ics>/Stim1<+> PMID:30576443
- Stk33: Stk33<em1(IMPC)J>/Stk33<em1(IMPC)J>
- Stx11: Stx11<tm1.2Ics>/Stx11<tm1.2Ics> PMID:23160464
- Sun5: Sun5<em1(IMPC)Mbp>/Sun5<em1(IMPC)Mbp>
- Susd6: Susd6<tm1b(KOMP)Wtsi>/Susd6<tm1b(KOMP)Wtsi>
- Tbc1d22a: Tbc1d22a<tm1b(KOMP)Wtsi>/Tbc1d22a<tm1b(KOMP)Wtsi>
- Tcf25: Tcf25<em1(IMPC)Mbp>/Tcf25<em1(IMPC)Mbp>
- Tet2: Tet2<Gt(AN0709)Wtsi>/Tet2<Gt(AN0709)Wtsi> PMID:21723201; Tet2<Gt(AN0709)Wtsi>/Tet2<+> PMID:21723201
- Thap11: Thap11<em1Poche>/Thap11<em1Poche> PMID:35013307
- Thop1: Thop1<Gt(CSG163)Byg>/Thop1<Gt(CSG163)Byg> PMID:31431000
- Thpo: Thpo<tm1Mwm>/Thpo<tm1Mwm> PMID:8627177; Thpo<tm1Mwm>/Thpo<+> PMID:8627177; Thpo<tm1.1(KOMP)Vlcg>/Thpo<tm1.1(KOMP)Vlcg>
- Tlk1: Tlk1<tm1b(EUCOMM)Hmgu>/Tlk1<tm1b(EUCOMM)Hmgu>
- Tlr7: Tlr7<em2Anu>/Tlr7<+> PMID:35477763
- Tm6sf2: Tm6sf2<tm1b(KOMP)Wtsi>/Tm6sf2<tm1b(KOMP)Wtsi>
- Tmem127: Tmem127<tm1(KOMP)Wtsi>/Tmem127<tm1(KOMP)Wtsi>
- Tnip1: Tnip1<tm1b(EUCOMM)Hmgu>/Tnip1<tm1b(EUCOMM)Hmgu>
- Tnks: Tnks<em1(IMPC)Hmgu>/Tnks<em1(IMPC)Hmgu>
- Tom1l2 (target of myb1-like 2 (chicken)): Tom1l2<Gt(XG909)Byg>/Tom1l2<Gt(XG909)Byg> PMID:18343975
- Trap1: Trap1<em1(IMPC)Mbp>/Trap1<em1(IMPC)Mbp>
- Treml1 (triggering receptor expressed on myeloid cells-like 1): Treml1<tm1Mcvic>/Treml1<tm1Mcvic> PMID:19436112
- Trex1: Trex1<em1(IMPC)Ccpcz>/Trex1<em1(IMPC)Ccpcz>
- Trp53: Trp53<tm2Wahl>/Trp53<tm2Wahl> PMID:21724834; Trp53<tm1.1Manf>/Trp53<tm1.1Manf> PMID:24013501; Trp53<tm1Sia>/Trp53<tm1Sia> PMID:25671302
- Tspan33: Tspan33<tm1Stsa>/Tspan33<tm1Stsa> PMID:17158226
- Tuba4a: Tuba4a<m1Frla>/Tuba4a<m1Frla> PMID:30760556
- Tubb1: Tubb1<tm1Shiv>/Tubb1<tm1Shiv> PMID:11369202
- Twsg1: Twsg1<tm1Nosa>/Twsg1<tm1Nosa> PMID:12665593
- Unc13d (unc-13 homolog D): Unc13d<Jinx>/Unc13d<Jinx> PMID:17420270
- Unc93b1: Unc93b1<tm1.1Kmiy>/Unc93b1<tm1.1Kmiy> PMID:21683627
- Usp18: Usp18<ity9>/Usp18<ity9> PMID:20693420
- Usp30: Usp30<tm2b(EUCOMM)Hmgu>/Usp30<tm2b(EUCOMM)Hmgu>
- Usp38: Usp38<tm1b(EUCOMM)Hmgu>/Usp38<tm1b(EUCOMM)Hmgu>
- Usp42: Usp42<tm2a(EUCOMM)Wtsi>/Usp42<tm2a(EUCOMM)Wtsi>
- Vwf: Vwf<tm1.1Geno>/Vwf<+> PMID:27212476; Vwf<tm1.1Geno>/Vwf<tm1.1Geno> PMID:27212476
- Was: Was<tm1Kas>/Was<tm1Kas> PMID:10544204; Was<tm1Sbs>/Was<tm1Sbs> PMID:9697838; Was<tm1Sbs>/Was<tm1Sbs> PMID:19805221; 7 more
- Wdr1: Wdr1<rede>/Wdr1<rede> PMID:17515402; Wdr1<Gt(XN462)Byg>/Wdr1<rede> PMID:17515402
- Yod1: Yod1<em1Smoc>/Yod1<em1Smoc> PMID:38789414
- Ywhab: Ywhab<tm1b(EUCOMM)Hmgu>/Ywhab<tm1b(EUCOMM)Hmgu>
- Zfp36l2: Zfp36l2<tm2Pjb>/Zfp36l2<tm2Pjb> PMID:19633199
- Zfp462 (zinc finger protein 462): Zfp462<em1(IMPC)Tcp>/Zfp462<+>
- Zfp574: Zfp574<em1Btlr>/Zfp574<em1Btlr> PMID:39047044
- Zfp760: Zfp760<tm1a(EUCOMM)Hmgu>/Zfp760<+>
- Zfp787: Zfp787<em1(IMPC)J>/Zfp787<em1(IMPC)J>
- Zfp804a: Zfp804a<em1(IMPC)Tcp>/Zfp804a<em1(IMPC)Tcp>
- Zfpm1: Zfpm1<tm1.1Geab>/Zfpm1<tm1.1Geab> PMID:19927129; Zfpm1<tm1.1Geab>/Zfpm1<+> PMID:19927129; Zfpm1<tm1.1Esv>/Zfpm1<tm1.1Esv> PMID:20010697
- Zkscan17: Zkscan17<tm1b(EUCOMM)Wtsi>/Zkscan17<+>
- Zscan10: Zscan10<Gt(285B6)1.1Cmhd>/Zscan10<Gt(285B6)1.1Cmhd> PMID:25111779

Further genes annotated to more specific terms (1):
- Meis1 (Meis homeobox 1)
